# methylenetetrahydrofolate reductase (NADPH) activity

Organism: Bos taurus
Source: Gene Ontology annotations
Aspect: molecular function
Evidence codes: IEA electronic annotation; ISS sequence or structural similarity

Catalysis of the reaction: (6S)-5-methyl-5,6,7,8-tetrahydrofolate + NADP+ = (6R)-5,10-methylene-5,6,7,8-tetrahydrofolate + NADPH + H+.

Genes annotated directly (1):
- MTHFR (methylenetetrahydrofolate reductase): enables, IEA; ISS

Identifier: GO:0106313
Parent terms: is a methylenetetrahydrofolate reductase [NAD(P)H] activity
